Transcription factor: ZNF883 (zinc finger protein 883)
Species: Homo sapiens
Database: ChEA3 tissue library, muscle
Content: genes co-expressed with the factor in samples of this tissue

Co-expressed genes (300):
UCHL3, FAM187A, RP11-113D6.10, TSTD3P, GJA9, ATE1OSP, REP15, IFT70B, SYNJ2BP-COX16, AC007272.3, UBXN8, RIOX1, CCL27, CTD-2547E10.6, SMIM2, RP4-777O23.3, SRP54-AS1, AC016582.2, SCAMP1, NUPR2, RPS21P4, SMURF2P1, C3orf38, MIPEPP3, AC005779.2,
AC010547.9, CCPG1, EEF2KMT, RP4-614O4.11, RP11-295P9.13, RP11-145E5.5, AC092835.2, RP11-1223D19.1, CTD-2313N18.7, RP11-262H14.11, DEFB109D, RP11-756A22.7, LINC03124, YTHDF3, AC000095.12, LMO7DN, ANKRD18CP, RP11-403I13.4, BBOF1, NME2P1, RP11-248C1.3, GLUD1P2, RP11-77K12.5, ULK4P2, CHST4,
IFITM4P, RP11-73B2.6, RP11-475I24.9, RP11-55J15.2, RP11-50E11.2, TMED6, CHMP4A, RP11-343C2.9, RP11-266K4.1, ACMSD, RPSAP41, CSPG4P5, SLC25A51, DEFB109B, KLRA1P, AL365273.1, PPP1R2P1, RP5-937E21.8, GIMD1, AC007389.1, RP11-453E17.3, RP11-369J21.13, GOLGA8M, REG3A, UOX,
AC144568.4, OR7E101P, FAM25BP, DUXAP8, CEACAM20, AC025263.3, RP11-401E5.2, ANKRD62P1, GLUD1P6, RP11-1223D19.2, GLUD2, RP11-697N18.3, CPLX3, LMAN1L, GS1-600G8.4, TMEM247, RP11-343C2.7, AC090958.5, CALHM6, RP11-204M4.2, OOSP1, AC004381.8, CTD-2285G11.1, RNASE2, ENPP7P3,
RP11-586K12.13, RAB40AL, RP3-465N24.5, IGHE, SIGLEC22P, ENPP7P4, C3orf85, IMPA1P1, RP11-213G2.1, RP11-382B18.5, PSPC1P1, HSFY2, CLEC20A, WHR1B, CYP4F2, XX-FW81066F1.2, RP11-848G14.2, ZNF267, C11orf97, UBE2Q2P6, RP11-81A22.5, ZBTB45P1, SAA2-SAA4, MRPL35P3, GS1-259H13.13,
PGBD4P3, PFN1P3, FAM86C1P, MS4A15, FAM25A, RP11-433C9.3, MICE, OR5H5P, ANTXRLP1, RP3-461F17.3, TRIM26BP, SFTA2, RP11-322N21.2, TDH, CYP4A26P, RNF186, PDZK1P1, RP11-15B24.3, AP003419.11, HSD3B1, PFN1P4, ZNF337, RNY4P13, HCG22, RP11-322E11.6,
PPP1R2P2, DEFB131A, RP11-131M6.1, RP11-508N22.9, ZNF57, RNASE7, FAM187B2P, RP11-495P10.10, PPP1R2P6, RP11-27I1.4, ZNF512, ZNF23, TCL1B, ERVK3-1, RP11-763B22.3, ZFP92, OVCA2, TMEM61, MUC22, KCNE2, ATXN3L, XXBAC-BPG32J3.20, ANTXRL, RP11-402G3.5, PRSS2,
SERHL2, DNAAF19, KRTAP5-2, ESRRAP2, GJB4, MISFA, UBE2Q2P16, SHQ1, CTC-295J13.3, PARP4P3, OR6E1P, RP11-403P17.5, AQP2, RP11-1221G12.2, ZNF816, ABCB1, PPP1R2, RP11-505K9.4, SRD5A2, CTC-459F4.6, RP11-141C7.5, TP53TG3D, NBPF5P, HLA-DRB6, HLA-J,
TEX21P, MT1X, RNF2P1, NR2E3, AC018804.6, GRAMD4P2, EEF1DP2, RP11-403I13.9, CTC-479C5.6, C1QTNF9B, RP11-746M1.8, PTCHD3P1, C3orf86P, PKD1L3, RP11-206L10.8, LIAT1, CTD-2666L21.1, RP11-346J10.2, RP11-96L14.7, ZBTB32, AC003958.1, KRT41P, AC009120.3, VPS11, MGAM2,
H3P4, SULT1A3, DEFB109A, RP11-104G3.2, OR2C3, CEP164P1, RPL23AP51, ZNF322, RP11-119D9.4, RP11-553K23.2, OR4A40P, RP11-844P9.2, RP11-43F13.1, ENDOU, LINC00674, SPTLC1P1, RP11-23J9.7, PSMA2P3, SIGLEC6, ALPP, RP11-192N10.2, E2F4, CH17-385C13.2, FCGR1A, HNRNPCP2,
RP11-294C11.9, OR4N2, ACSM4, CYP2G1P, RP11-157L3.6, AC090774.2, LILRA3, PGA5, CELF6, GPR79P, CDIPTOSP, NUDT7, DNAAF4, LA16C-306E5.2, RP11-303G3.6, TPTE2P3, SNX18P26, RP11-69H7.2, AGAP10P, CSPG4P3Y, CCDC196, CSPG4P4Y, OR8T1P, CD99P1, CENPBD1P,
RP11-108M9.5, RP11-464D20.2, RP11-335G20.7, RP11-795F19.5, TEX12, PLGLB2, SEPTIN14P19, C14orf93, GPAA1P2, RP11-529I21.2, RP11-106M3.2, RNASE3, KIZ, RP11-84A14.6, ABHD16A, CYP4F25P, FAM74A3, RP13-644M16.4, RP11-727A23.1, FAM86HP, CCDC175, NOL12, ZFP90, TMEM139, RP11-402G3.3
